Organism: Mus musculus
Source: Mouse Genome Informatics, Mammalian Phenotype annotations of single-gene genotypes

Genes whose perturbation gives this phenotype (25):
- Ace (angiotensin I converting enzyme): Ace<tm1Unc>/Ace<tm1Unc> PMID:9482924
- Acrbp (proacrosin binding protein): Acrbp<tm1Tba>/Acrbp<tm1Tba> PMID:30606959
- Adam1a (a disintegrin and metallopeptidase domain 1a): Adam1a<tm1Tba>/Adam1a<tm1Tba> PMID:15194697
- Adam2 (a disintegrin and metallopeptidase domain 2): Adam2<tm1Dgm>/Adam2<tm1Dgm> PMID:9743500
- Calr3 (calreticulin 3): Calr3<tm1Osb>/Calr3<tm1Osb> PMID:21131354
- Cftr (CF transmembrane conductance regulator): Cftr<tm1Unc>/Cftr<tm1Unc> PMID:18325992; Cftr<tm1Kth>/Cftr<tm1Kth> PMID:18325992
- Enkur (enkurin, TRPC channel interacting protein): Enkur<tm1Hmf>/Enkur<tm1Hmf> PMID:29733335
- Foxi1 (forkhead box I1): Foxi1<tm1Sven>/Foxi1<tm1Sven> PMID:16932748
- Igh (immunoglobulin heavy chain complex): Igh<tm3(IGH)Vlcg>/Igh<tm3(IGH)Vlcg> PMID:30289441
- Ly6k (lymphocyte antigen 6 family member K): Ly6k<tm1Osb>/Ly6k<tm1Osb> PMID:24501175
- Lypd4 (Ly6/Plaur domain containing 4): Lypd4<em1Eyx>/Lypd4<em1Eyx> PMID:32040177
- Nectin2 (nectin cell adhesion molecule 2): Nectin2<tm1Smu>/Nectin2<tm1Smu> PMID:12801998
- Nicol1 (NELL2 interacting cell ontogeny regulator 1): Nicol1<em1Osb>/Nicol1<em1Osb> PMID:37095084
- Ovch2 (ovochymase 2): Ovch2<em1Osb>/Ovch2<em1Osb> PMID:32499443
- Pdilt (protein disulfide isomerase-like, testis expressed): Pdilt<tm1Osb>/Pdilt<tm1Osb> PMID:22357757
- Pgap1 (post-GPI attachment to proteins 1): Pgap1<tm1Osb>/Pgap1<tm1Osb> PMID:17711852
- Pmis2 (PMIS2 transmembrane protein): Pmis2<tm1Osb>/Pmis2<tm1Osb> PMID:22621904
- Prss37 (serine protease 37): Prss37<tm1Zgwg>/Prss37<tm1Zgwg> PMID:23553430
- Prss55 (serine protease 55): Prss55<tm1Zgwg>/Prss55<tm1Zgwg> PMID:30032357
- Prss59 (serine protease 59): Prss59<em1Fcw>/Prss59<em1Fcw> PMID:32020604
- Ros1 (Ros1 proto-oncogene, receptor tyrosine kinase): Ros1<tm1Cbm>/Ros1<tm1Cbm> PMID:8675006; Ros1<tm2Cbm>/Ros1<tm2Cbm> PMID:8675006; Ros1<tm1Cbm>/Ros1<tm1Cbm> PMID:10906072
- Slc22a14 (solute carrier family 22 (organic cation transporter), member 14): Slc22a14<em1Fjw>/Slc22a14<em1Fjw> PMID:27811987
- Spem2 (SPEM family member 2): Spem2<em1Smoc>/Spem2<em1Smoc> PMID:38421455
- Tex101 (testis expressed gene 101): Tex101<tm1Qzh>/Tex101<tm1Qzh> PMID:23969891
- Tmprss12 (transmembrane (C-terminal) protease, serine 12): Tmprss12<em4Osb>/Tmprss12<em4Osb> PMID:32529245

Phenotype: impaired sperm migration in female genital tract
impaired ability of ejaculated sperm to migrate through the female genital tract and reach the oocyte at the site of fertilization, the ampullary region of the oviduct
Identifier: MP:0031012
Synonyms: impaired sperm migration through the female reproductive tract
Parent terms: is a abnormal sperm migration in female genital tract
